Organism: Mus musculus
Source: miEAA, GO Annotations indirect mature

microRNAs (74):
mmu-miR-1971, mmu-miR-669f-3p, mmu-miR-3083-5p, mmu-miR-24-3p, mmu-miR-762, mmu-miR-3079-3p, mmu-let-7d-5p, mmu-let-7e-5p, mmu-miR-883a-5p, mmu-miR-140-5p, mmu-miR-1193-5p, mmu-miR-129-5p, mmu-miR-3094-5p, mmu-let-7f-5p, mmu-miR-1264-3p, mmu-miR-376c-3p, mmu-miR-3085-3p, mmu-miR-1195, mmu-miR-3106-5p, mmu-miR-665-3p, mmu-miR-335-3p, mmu-miR-425-5p, mmu-let-7i-5p, mmu-miR-5114, mmu-miR-129-2-3p,
mmu-miR-149-5p, mmu-miR-1961, mmu-miR-703, mmu-let-7a-5p, mmu-miR-185-5p, mmu-miR-741-3p, mmu-miR-340-5p, mmu-miR-410-3p, mmu-miR-876-3p, mmu-miR-547-3p, mmu-miR-1964-5p, mmu-miR-466f-3p, mmu-miR-34b-5p, mmu-miR-362-3p, mmu-miR-5125, mmu-miR-1896, mmu-miR-329-3p, mmu-let-7g-5p, mmu-miR-882, mmu-miR-3473b, mmu-miR-344e-3p, mmu-miR-17-5p, mmu-miR-713, mmu-miR-3064-5p, mmu-miR-1198-5p,
mmu-miR-98-5p, mmu-miR-3110-5p, mmu-miR-546, mmu-miR-216b-5p, mmu-miR-379-5p, mmu-miR-5127, mmu-miR-466m-3p, mmu-miR-129-1-3p, mmu-miR-26a-5p, mmu-miR-466i-3p, mmu-miR-3089-5p, mmu-miR-3473a, mmu-miR-466o-3p, mmu-miR-1981-5p, mmu-miR-150-5p, mmu-let-7c-5p, mmu-miR-489-3p, mmu-miR-344d-3p, mmu-miR-124-5p, mmu-miR-136-5p, mmu-let-7b-5p, mmu-miR-3082-5p, mmu-miR-3473c, mmu-miR-126a-5p

microRNA set: cilium organization (GO:0044782)
